Organism: Homo sapiens
Source: ChEA3 tissue library, pancreas
Content: genes co-expressed with the factor in samples of this tissue

Co-expressed genes (300):
DCHS1, TSPAN18, EFS, FBXL7, TSPAN11, GAS7, ADAMTS7, EFEMP2, BOC, ROR2, ARHGEF15, DAAM2, SMOC2, OLFML2B, ADGRA2, IRAG1, ITGA7, PGM5, PRIMA1, NATD1, LIMS2, NRXN2, RGMA, ADAMTS8, SORBS1,
MYL9, ITGA9, HMCN2, MYOCD, FBLN2, FILIP1, STON1, TNXB, ZCCHC24, ATP1A2, ZNF532, ZBTB16, CPXM2, AOC3, SEMA6C, LMOD1, GRIK3, FBLN1, FOXO4, KALRN, MAB21L2, PPP1R12B, MRGPRF, PRELP, MASP1,
CHRD, CADM3, CNN1, VASH1, ARHGEF17, NLGN4X, CASQ2, HSPB7, NRXN3, SMYD1, PLXNA4, PDZRN4, POPDC2, SLIT3, ASB2, ELN, ZNF521, PODN, PLN, GFRA1, FAM131B, LRRN2, SMTN, CHRDL2, ADAM33,
HSPA12B, FLT4, ZBTB47, EMID1, EVC, PIP5K1C, PTGIS, ACTG2, PLIN4, HMCN1, ANKS1A, KIAA0930, HEPH, TGFB1I1, PCP4L1, ASAP3, MYH11, HSPB6, MYLK, GALNT17, MFAP2, LZTS1, EVL, CCDC8, RNF112,
KANK2, BNC2, TBC1D1, ABL1, SBK1, TNS1, SHROOM4, SYNPO2, SORCS2, CALD1, AUTS2, CCDC69, GBGT1, YPEL4, FXYD1, SPARCL1, SVIL, VWF, NPR1, EVC2, SGCA, TAFA5, SLCO2A1, SORCS1, KANK3,
FES, WNK2, ARID3B, PALM, EMILIN1, FLNA, SEMA3G, ITPKB, KEL, FLNC, PLCD1, TECPR2, CHRM2, SHF, PLEKHO1, CRACD, OLFML3, DES, GPR161, JPH2, CPXM1, EBF4, TACR2, CCDC136, SYNPO,
PTN, SH3PXD2B, ZNF362, NREP, KLHDC8B, SPEG, SYNM, GPBAR1, ZFHX4, CD34, ASPN, GALNT16, RAB11FIP4, PNMA8B, LRP1, NTN1, SSBP3, CPED1, AC255361.1, RHOJ, FILIP1L, SOX11, ADCY5, NCKAP5L, PKNOX2,
CSRP1, MOXD1, LARGE1, VANGL2, WDTC1, PIK3R1, IGDCC3, PLEKHO2, RBPMS, KIF1C, TAGLN, COL14A1, KIF26B, FNDC1, CSPG4, SLC2A4, FRMD4A, SCN4B, PTPN5, RASL12, ADGRD1, TEAD2, MN1, COL4A5, KDM2B,
TTYH1, BRSK1, TYRO3, LIMD2, NOTCH4, SPSB4, LRRC32, ZFP36L2, TIE1, SMO, PHYHIP, FGFR2, SEMA5B, TMTC1, PLEKHA4, ACKR1, IGHV1OR16-1, NHSL2, IFT140, LRRC4B, SEMA4C, ROBO4, HPSE2, MVB12B, BRD3,
JPH4, MYCL, ARID3A, NOS3, CD276, CASKIN2, SERPINF1, DUSP22, GREB1, GJA4, TCF7L1, NCK2, SCARF2, RFTN1, LDB1, MEGF10, PBX1, LLGL1, HIC2, TTC23, RP11-109L13.1, PLEKHG1, SULT1C4, HRH2, KCNMB1,
TMEM35A, PRDM16, RAMP3, TEAD3, ARHGEF40, GPR162, TCF4, SSC5D, ACTA2, LTBP1, AEBP1, MAN2B1, TBC1D16, SCUBE3, TSPOAP1, SMIM10L2A, WWC3, TBKBP1, GASK1B, CECR2, MEX3A, EGR2, PLA2G5, FIBIN, CACNA1H,
CELF2, IGLON5, PXDN, VWCE, MAF, P3H1, RBPMS2, L1TD1, HIF3A, SDK2, SFRP4, DMPK, RASSF9, C3orf70, SLC2A14, INMT, NFATC4, MXD4, NYNRIN, PURG, ADD1, NES, SGCD, FARP1, IGHV4-59

Transcription factor: ZNF423 (zinc finger protein 423)
